ZNF621 (zinc finger protein 621)
Homo sapiens, ChEA3 tissue library, heart

Content: genes co-expressed with the factor in samples of this tissue

Co-expressed genes (300):
RUFY2, ZFC3H1, SYNRG, DNAJC16, ZNF623, PKP4, LATS1, PIK3C3, EFHC1, APPL2, RNF111, ZNF236, PARP11, ANKRD17, CSPP1, PRDM15, SRD5A1, TMEM131, PHLPP2, HIVEP1, PAXIP1, MED1, USP8, KRIT1, ANGEL2,
NPHP3, TNRC6A, ZNF234, TLK2, TTC17, PTPN14, SETD2, RELCH, TRAPPC10, MIA3, DMTF1, FARP2, SEC24B, S100PBP, ZNF587, TENT2, MCM9, OGT, CHRM5, TAF2, ZNF557, TCEANC2, RBM26, ZNF780A, GIGYF2,
CLN5, RFX7, GON4L, MBD5, ZNHIT6, NR2C2, NCBP1, ZNF7, RP11-762H8.2, LUZP1, RSPRY1, SEC23IP, ARHGAP21, MED23, LARS1, DDHD1, CYB5R5, DCP1B, ZNF562, FAM13B, USP45, CEP89, TMEM184C, ZNF426, GIT2,
ZNF37A, TEAD1, SLC35D1, NOL8, SENP5, CDK13, ZSCAN29, EPC1, KANSL1, TMED8, MAGI1, HLCS, TRIM4, RP11-288H12.3, BTBD7, ZFYVE9, ZNF510, RUFY3, INPP4A, ECD, INVS, CLINT1, MTRFR, CEP43, NCBP3,
TNKS, EFCAB5, ZNF37BP, EMSY, NIPBL, ZNF318, BLTP3B, GVQW1, UBE4A, TCTN1, SMC6, MAP3K2, SON, MED17, COG3, CEP104, METTL8, CAMSAP2, ATXN2, TRMT10B, MFAP3, ZKSCAN5, ZSCAN30, CHD6, ICE1,
SECISBP2, DCLRE1C, UTP25, FAM227A, NOM1, BRD10, RAPGEF6, GK5, NUP98, DCTN5, EBLN2, ZNF224, SRPK2, TAMM41, RPL32P3, AREL1, ZNF207, GPATCH8, PHF20, ANKFY1, BRAF, ARFGEF1, TRABD2A, CDC27, PGBD2,
RMP64, NSD3, RFFL, HPS4, MDM4, CCDC30, ZNF552, AHCTF1, SLC60A2, PDZD8, KIN, R3HDM1, SP1, TLK1, FKTN, LETM2, PUS10, MEIOC, SCAF11, ATF2, ALPK1, ZNF480, SUPT20H, UBXN7, ZFYVE26,
SCAF8, OTULIN, PPFIA1, AP4E1, UBR5, UBN2, ZNF548, MKLN1, ZNF782, UGGT1, ZBTB24, MTO1, PALS1, TCF12, WDR19, ZNF35, CHD2, UTP20, NUP153, AKAP11, KIF3A, ATP6V0A2, VPS4B, BAZ1B, DCAF10,
DDX6, GPATCH2L, HELB, ZMYM4, ZNF568, NCOA6, VEZT, HACE1, TUT4, ARHGEF10, ERCC6L2, WWC2, UGT1A1, ZNF451, EEF1AKMT3, SLC25A53, DHX8, DICER1, SPAG9, ZNF549, ICE2, ZNF708, IPO8, U2SURP, B3GALNT2,
GPALPP1, FAM120B, SLC30A6, RBM33, CCDC122, SPTAN1, ARHGAP32, SPTLC2, ZNF507, PRDM2, TSSK4, SMAD2, TUBGCP4, ZNF407, ZNF268, SPICE1, MAP4K5, PHF12, AP3B1, DNAJC13, SPG11, TMEM33, NOL9, RAB22A, ZNF532,
WDFY3, RPS6KC1, TGFBRAP1, CEP95, SCYL3, ZNF445, EEA1, CHM, ODR4, SYNJ1, GEN1, KATNAL2, ITSN1, LIN54, RBBP5, ZNF430, MAP4K3, GATAD2B, MAP3K4, PACRGL, AKR1B15, RBSN, AKAP10, DDHD2, HTT,
ATF6, PAN3, TPP2, CENPC, C4BPB, BLZF1, ALG9, APBB2, MSH3, WDFY2, ZNF700, SLC24A1, SPATA6L, ATAD2B, HBS1L, ZNF226, BDP1, ATP11B, BICRAL, ZSCAN25, DDX55, PIP5K1A, USP48, HYKK, GS1-124K5.2
